meiotic spindle assembly checkpoint signaling
Xenopus tropicalis, Gene Ontology annotations

A signal transduction process that contributes to a meiotic spindle assembly checkpoint, that delays the metaphase/anaphase transition of a meiotic cell cycle until the spindle is correctly assembled and chromosomes are attached to the spindle.

Identifier: GO:0033316
Synonyms: meiotic spindle assembly checkpoint; signal transduction involved in meiotic spindle assembly checkpoint
Parent terms: is a meiotic spindle checkpoint signaling; is a spindle assembly checkpoint signaling
Aspect: biological process
Evidence codes: IBA biological aspect of ancestor

Genes annotated directly (1):
- ttk (TTK protein kinase): involved in, IBA
